Structure: vestibular membrane
Species: Mus musculus
Database: Alliance of Genome Resources curated wild-type expression
Identifier: EMAPA:35922
Parent terms: part of cochlear duct
Aspect: anatomical structure

Genes expressed here (26):
- Adgra3 (adhesion G protein-coupled receptor A3): (TS27, RNA in situ) PMID:34395423
- Arhgap12 (Rho GTPase activating protein 12): (TS27, immunohistochemistry) PMID:24942165
- Ca11 (carbonic anhydrase 11): (TS28, RNA in situ) PMID:23233153
- Ca14 (carbonic anhydrase 14): (TS27, RNA in situ) PMID:23233153; (TS28, RNA in situ) PMID:23233153
- Cldn6 (claudin 6): (TS27, RNA in situ) PMID:34265170
- Cldn9 (claudin 9): (TS28, RNA in situ) PMID:34265170; (TS27, RNA in situ) PMID:34265170; 1 more
- Dio3 (deiodinase, iodothyronine type III): (TS27, RNA in situ) PMID:19095741
- Fgfr2 (fibroblast growth factor receptor 2): (TS27, RNA in situ) PMID:20131355
- Gas1 (growth arrest specific 1): (TS27, RNA in situ) PMID:29139542
- Gata3un (Gata3 upstream neighbor): (TS27, RNA in situ) PMID:28819115
- Gjb1 (gap junction protein, beta 1): (TS28, RNA in situ) PMID:14516671; (TS27, RNA in situ) PMID:14516671
- Gjb3 (gap junction protein, beta 3): (TS27, RNA in situ) PMID:14516671; (TS28, RNA in situ) PMID:14516671
- Gjb5 (gap junction protein, beta 5): (TS27, RNA in situ) PMID:14516671
- Homer1 (homer scaffolding protein 1): (TS27, RNA in situ) PMID:32070057; (TS27, immunohistochemistry) PMID:32070057
- Homer2 (homer scaffolding protein 2): (TS27, RNA in situ) PMID:32070057; (TS27, immunohistochemistry) PMID:32070057
- Homer3 (homer scaffolding protein 3): (TS27, RNA in situ) PMID:32070057; (TS27, immunohistochemistry) PMID:32070057
- Itga3 (integrin alpha 3): (TS28, immunohistochemistry) PMID:11891657
- Malat1 (metastasis associated lung adenocarcinoma transcript 1 (non-coding RNA)): (TS27, RNA in situ) PMID:28819115
- Meis2 (Meis homeobox 2): (TS27, immunohistochemistry) PMID:34124068
- Mettl13 (methyltransferase 13, eEF1A lysine and N-terminal methyltransferase): (TS28, RNA in situ) PMID:29408807
- Mir6715 (microRNA 6715): (TS27, RNA in situ) PMID:24942165
- Mirc35hg (microRNA cluster 35, host gene): (TS27, RNA in situ) PMID:28819115
- Nr2f1 (nuclear receptor subfamily 2, group F, member 1): (TS27, immunohistochemistry) PMID:15907456; (TS28, immunohistochemistry) PMID:15907456
- Sulf1 (sulfatase 1): (TS27, RNA in situ) PMID:25370455
- Sulf2 (sulfatase 2): (TS27, RNA in situ) PMID:25370455
- Trpc3 (transient receptor potential cation channel, subfamily C, member 3): (TS27, immunohistochemistry) PMID:20229053
